IKZF1 (IKAROS family zinc finger 1)
Homo sapiens, ChEA3, GTEx co-expression library

Content: the 300 genes whose expression follows the factor's most closely across GTEx samples

Co-expressed genes (299):
TRAF3IP3, ARHGAP45, INPP5D, PARVG, TBC1D10C, ACAP1, SASH3, CD37, DENND1C, PIK3R5, ARHGAP25, AKNA, ARHGAP30, ARHGAP4, VAV1, PIK3CD, ITGAL, PTPRC, RASAL3, SNX20, LIMD2, GMIP, IL12RB1, FERMT3, NLRC3,
TAGAP, THEMIS2, SCML4, IL10RA, SIPA1, LAPTM5, PLCB2, RNF166, PATL2, PSMB8-AS1, CD53, FMNL1, TXK, GPR65, STK17B, ARHGAP9, LCP2, CD2, PTPN6, DOCK2, LYN, IL2RG, JAK3, CORO1A, GRAP2,
AOAH, ITGB2-AS1, MFNG, CASP8, ARHGEF1, GRK6, UBASH3A, GIMAP2, ZNF831, RAC2, PCED1B-AS1, CD3G, BIN2, CYBA, STK10, HLA-B, CARD11, FGD3, CORO7, PIK3CG, PSTPIP1, WAS, SP110, LINC00861, DEF6,
CYBB, FYB1, LCK, GPSM3, UNC13D, TNFSF8, ADAM8, ST8SIA4, PTPRCAP, CD96, ITK, SYK, GPR171, COTL1, HSH2D, TMC8, RGS19, IL27RA, ITGB2, ABI3, SIRPG, CCR5, TRAT1, CD6, ANXA2R,
GPR132, CYTH4, LINC00528, LILRB2, STK4, WIPF1, DOCK8, TIGIT, ZBP1, LTB, KLHL6, LRRC25, RHOH, NLRC5, RUBCNL, APBB1IP, CYBC1, CD33, ZNF101, IFNAR2, CTSS, HCLS1, DOK3, UNC93B1, SLAMF6,
CRLF3, PTPN22, LY86, HCST, ISG20, CCR4, RASGRP2, CDC42SE1, LILRA1, CD300A, CASP1, DOK2, BTK, CARD9, RNASET2, TLR6, CD244, CD3D, RIN3, GRK2, TBXAS1, MYD88, CR1, MYO1F, ARAP1,
ITGAX, RIPOR2, SIGLEC7, APOBEC3D, ADGRE2, CD300LF, LAT2, CERKL, ARRB2, HBB, SP140, ICOS, TCF7, NCR1, ATG16L2, LSP1, ITGAM, RPS6KA1, MEFV, USF1, CYTIP, MPEG1, ZAP70, SHISAL2A, RINL,
HLA-A, LST1, CFP, PYHIN1, CLEC7A, PARP8, KCNA3, PLEK, CCR1, EVI2B, NCKAP1L, GMFG, MCTP2, PTPN7, CARD8-AS1, RNF149, KLRK1, GVINP1, CD40LG, APOBR, GRAP, LAX1, UCP2, NCF2, SLFN12L,
CSK, C16orf54, FGR, FCMR, IGFLR1, ARHGAP15, RELT, SLA, MSL3, ARHGDIB, GAPT, ZDHHC18, C11orf21, CD52, CD3E, ALOX5, NCF4, CCND3, DENND2D, SIGLEC14, CXCR5, HLA-F, NRROS, MICB, AIF1,
MOB3A, ADGRE5, S100Z, CSF2RB, KLRD1, HLA-C, HBA2, LCP1, NCF1B, IL24, TYK2, HLA-DOB, LY9, HCK, P2RY8, SIGLEC10, NCF1, TMC6, VASP, CXorf38, CD300C, PRAM1, CEACAM21, MYO1G, CNPY3,
SELPLG, CD84, ARPC1B, TLR1, NCF1C, TYROBP, CD1D, TASL, ICAM3, SOWAHD, RHOG, PSTPIP2, NAPSB, PILRA, TBX21, LINC02481, SP140L, LITAF, SAMSN1, DPEP2, TSPAN32, CD247, RASGRP4, ANKRD44, THEMIS,
C5AR2, JAML, ARL11, SAMD3, SIT1, SIRPB1, PTPRJ, CMTM7, ELF4, PSMB9, FLI1, MAP4K1, RCSD1, EMB, OSCAR, FGD2, FCGR3A, LILRA6, MAP4K2, CD86, ZNF394, MX2, IL17RA, TGFB1
